carbonate dehydratase activity
Danio rerio, Gene Ontology annotations

Catalysis of the reaction: hydrogencarbonate + H+ = CO2 + H2O.

Identifier: GO:0004089
Synonyms: carbonic anhydrase activity
Parent terms: is a hydro-lyase activity
Aspect: molecular function
Evidence codes: IBA biological aspect of ancestor; IDA direct assay; IEA electronic annotation; IGI genetic interaction; IMP mutant phenotype

Genes annotated directly (6):
- ca14 (carbonic anhydrase 14): enables, IEA; IBA
- ca2 (carbonic anhydrase 2): enables, IGI with ZFIN:ZDB-MRPHLNO-100517-5, ZFIN:ZDB-MRPHLNO-100517-6 PMID:19915126; IMP PMID:19915126; IEA
- ca4b (carbonic anhydrase 4b): enables, IEA; IBA
- ca4c (carbonic anhydrase IV c): enables, IEA; IBA
- ca6 (carbonic anhydrase 6): enables, IDA PMID:29230365; IEA; IBA
- cahz (carbonic anhydrase): enables, IGI with ZFIN:ZDB-MRPHLNO-100517-5, ZFIN:ZDB-MRPHLNO-100517-6 PMID:19915126; IMP PMID:19915126; IEA; IBA

Genes annotated directly: enables, IEA (9):
- ca10a (carbonic anhydrase 10 (inactive)a)
- ca8 (carbonic anhydrase 8 (inactive))
- si:ch211-173d10.4 (si:ch211-173d10.4)
- ca10b (carbonic anhydrase 10 (inactive)b)
- ca12 (carbonic anhydrase 12)
- ca15b (carbonic anhydrase 15b)
- car15 (carbonic anhydrase 15)
- ca4a (carbonic anhydrase 4a)
- ca9 (carbonic anhydrase 9)
